# abnormal thromboxane level

Organism: Mus musculus
Source: Mouse Genome Informatics, Mammalian Phenotype annotations of single-gene genotypes

anomalous concentration in the body of any of several compounds, originally derived from prostaglandin precursors in platelets, that stimulate aggregation of platelets and constriction of blood vessels

Genes whose perturbation gives this phenotype (6):
- Alox5 (arachidonate 5-lipoxygenase): Alox5<tm1Bhk>/Alox5<tm1Bhk> PMID:7809134
- Alox5ap (arachidonate 5-lipoxygenase activating protein): Alox5ap<tm1Bhk>/Alox5ap<tm1Bhk> PMID:9091580
- Ptgir (prostaglandin I receptor (IP)): Ptgir<tm1Sna>/Ptgir<tm1Sna> PMID:11964481
- Ptgis (prostaglandin I2 (prostacyclin) synthase): Ptgis<tm1Tada>/Ptgis<tm1Tada> PMID:12403673
- Ptgs1 (prostaglandin-endoperoxide synthase 1): Ptgs1<tm1Fun>/Ptgs1<tm1Fun> PMID:16614756
- Tbxa2r (thromboxane A2 receptor): Tbxa2r<tm1Cof>/Tbxa2r<tm1Cof> PMID:11964481

Further genes annotated to more specific terms (1):
Fads2

Identifier: MP:0009818
Parent terms: is a abnormal lipid level
Child terms with annotated genes: decreased thromboxane level (1)
